Organism: Saccharomyces cerevisiae S288C
Source: Saccharomyces Genome Database phenotype annotations (part 3 of 7)

Genes whose perturbation gives this phenotype, continued:
- TUS1: null, homozygous diploid, systematic mutation set, pooled mutants subject to three cycles of growth to post-dia, 2-fold or greater decreased survival after the treatment PMID:20963216
- ECM14: null, homozygous diploid, systematic mutation set, pooled mutants subject to three cycles of growth to post-dia, 2-fold or greater decreased survival after the treatment PMID:20963216
- MSC1: null, homozygous diploid, systematic mutation set, mutant displays greatly reduced growth in rich medium after exposure to air-drying stress for one da PMID:18224659; null, homozygous diploid, systematic mutation set, pooled mutants subject to three cycles of growth to post-dia, 2-fold or greater decreased survival after the treatment PMID:20963216
- ETR1 (enoyl-): null, homozygous diploid, systematic mutation set, mutant displays greatly reduced growth in rich medium after exposure to air-drying stress for one da PMID:18224659; null, homozygous diploid, systematic mutation set, pooled mutants subject to three cycles of growth to post-dia, 2-fold or greater decreased survival after the treatment PMID:20963216
- CBS2 (Cbs2p): null, homozygous diploid, systematic mutation set, mutant displays greatly reduced growth in rich medium after exposure to air-drying stress for one da PMID:18224659; null, homozygous diploid, systematic mutation set, pooled mutants subject to three cycles of growth to post-dia, 2-fold or greater decreased survival after the treatment PMID:20963216; null, systematic mutation set, less than 10% viability after dehydration stress PMID:22181064
- PTK2: null, classical genetics, mutants grown to post-diauxic phase and then subject to desi, severely affected with 10-34% survival after desiccation PMID:20963216; null, homozygous diploid, systematic mutation set, pooled mutants subject to three cycles of growth to post-dia, 2-fold or greater decreased survival after the treatment PMID:20963216
- PEP12: null, homozygous diploid, systematic mutation set, mutant displays greatly reduced growth in rich medium after exposure to air-drying stress for one da PMID:18224659; null, homozygous diploid, systematic mutation set, pooled mutants subject to three cycles of growth to post-dia, 2-fold or greater decreased survival after the treatment PMID:20963216
- VMA13: null, homozygous diploid, systematic mutation set, mutant displays greatly reduced growth in rich medium after exposure to air-drying stress for one da PMID:18224659
- COX15: null, homozygous diploid, systematic mutation set, pooled mutants subject to three cycles of growth to post-dia, 2-fold or greater decreased survival after the treatment PMID:20963216
- NEM1: null, homozygous diploid, systematic mutation set, pooled mutants subject to three cycles of growth to post-dia, 2-fold or greater decreased survival after the treatment PMID:20963216; null, classical genetics, stationary | desiccated (14days), viability of the stationary-phase null mutant desiccated for 14 days is much lower than that of wt c PMID:33167888
- ALG5 (dolichyl-phosphate beta-glucosyltransferase): null, homozygous diploid, systematic mutation set, pooled mutants subject to three cycles of growth to post-dia, 2-fold or greater decreased survival after the treatment PMID:20963216
- VPS35: null, homozygous diploid, systematic mutation set, pooled mutants subject to three cycles of growth to post-dia, 2-fold or greater decreased survival after the treatment PMID:20963216
- VTC1: null, homozygous diploid, systematic mutation set, pooled mutants subject to three cycles of growth to post-dia, 2-fold or greater decreased survival after the treatment PMID:20963216
- SIR2: null, classical genetics, mutants grown to post-diauxic phase and then subject to desi, severely affected with 10-34% survival after desiccation PMID:20963216
- ISM1: null, homozygous diploid, systematic mutation set, mutant displays greatly reduced growth in rich medium after exposure to air-drying stress for one da PMID:18224659
- UME1 (Ume1p): null, homozygous diploid, systematic mutation set, pooled mutants subject to three cycles of growth to post-dia, 2-fold or greater decreased survival after the treatment PMID:20963216
- HER2: null, homozygous diploid, systematic mutation set, mutant displays greatly reduced growth in rich medium after exposure to air-drying stress for one da PMID:18224659
- TVS1 (Tvs1p): null, homozygous diploid, systematic mutation set, pooled mutants subject to three cycles of growth to post-dia, 2-fold or greater decreased survival after the treatment PMID:20963216
- SUV3: null, systematic mutation set, less than 10% viability after dehydration stress PMID:22181064
- MSA1: null, homozygous diploid, systematic mutation set, pooled mutants subject to three cycles of growth to post-dia, 2-fold or greater decreased survival after the treatment PMID:20963216
- YKL118W: null, homozygous diploid, systematic mutation set, mutant displays greatly reduced growth in rich medium after exposure to air-drying stress for one da PMID:18224659
- ETT1: null, homozygous diploid, systematic mutation set, pooled mutants subject to three cycles of growth to post-dia, 2-fold or greater decreased survival after the treatment PMID:20963216
- MMS4 (Mms4p): null, homozygous diploid, systematic mutation set, pooled mutants subject to three cycles of growth to post-dia, 2-fold or greater decreased survival after the treatment PMID:20963216
- CAT5: null, homozygous diploid, systematic mutation set, pooled mutants subject to three cycles of growth to post-dia, 2-fold or greater decreased survival after the treatment PMID:20963216
- LCL1: null, homozygous diploid, systematic mutation set, pooled mutants subject to three cycles of growth to post-dia, 2-fold or greater decreased survival after the treatment PMID:20963216
- CYS4: null, homozygous diploid, systematic mutation set, mutant displays greatly reduced growth in rich medium after exposure to air-drying stress for one da PMID:18224659
- GAL11: null, homozygous diploid, systematic mutation set, mutant displays greatly reduced growth in rich medium after exposure to air-drying stress for one da PMID:18224659
- RAD55: null, homozygous diploid, systematic mutation set, pooled mutants subject to three cycles of growth to post-dia, 2-fold or greater decreased survival after the treatment PMID:20963216
- VPS27: null, homozygous diploid, systematic mutation set, pooled mutants subject to three cycles of growth to post-dia, 2-fold or greater decreased survival after the treatment PMID:20963216
- UFD4: null, homozygous diploid, systematic mutation set, pooled mutants subject to three cycles of growth to post-dia, 2-fold or greater decreased survival after the treatment PMID:20963216
- ATP11: null, homozygous diploid, systematic mutation set, pooled mutants subject to three cycles of growth to post-dia, 2-fold or greater decreased survival after the treatment PMID:20963216
- PDE2: null, homozygous diploid, systematic mutation set, pooled mutants subject to three cycles of growth to post-dia, 2-fold or greater decreased survival after the treatment PMID:20963216
- ADA2: null, homozygous diploid, systematic mutation set, mutant displays greatly reduced growth in rich medium after exposure to air-drying stress for one da PMID:18224659; null, homozygous diploid, systematic mutation set, pooled mutants subject to three cycles of growth to post-dia, 2-fold or greater decreased survival after the treatment PMID:20963216
- PHB2: null, systematic mutation set, less than 10% viability after dehydration stress PMID:22181064
- REF2 (RNA-processing protein REF2): null, homozygous diploid, systematic mutation set, mutant displays greatly reduced growth in rich medium after exposure to air-drying stress for one da PMID:18224659
- CHP1: null, homozygous diploid, systematic mutation set, pooled mutants subject to three cycles of growth to post-dia, 2-fold or greater decreased survival after the treatment PMID:20963216
- BCS1 (bifunctional AAA family ATPase chaperone/translocase BCS1): null, homozygous diploid, systematic mutation set, pooled mutants subject to three cycles of growth to post-dia, 2-fold or greater decreased survival after the treatment PMID:20963216
- RDH54: null, systematic mutation set, less than 10% viability after dehydration stress PMID:22181064
- HBS1: null, homozygous diploid, systematic mutation set, pooled mutants subject to three cycles of growth to post-dia, 2-fold or greater decreased survival after the treatment PMID:20963216
- GND1: null, homozygous diploid, systematic mutation set, mutant displays greatly reduced growth in rich medium after exposure to air-drying stress for one da PMID:18224659
- GET3 (guanine nucleotide exchange factor GET3): null, homozygous diploid, systematic mutation set, pooled mutants subject to three cycles of growth to post-dia, 2-fold or greater decreased survival after the treatment PMID:20963216
- BDF1: null, homozygous diploid, systematic mutation set, mutant displays greatly reduced growth in rich medium after exposure to air-drying stress for one da PMID:18224659
- YPR197C: null, homozygous diploid, systematic mutation set, pooled mutants subject to three cycles of growth to post-dia, 2-fold or greater decreased survival after the treatment PMID:20963216
- NRP1 (Nrp1p): null, homozygous diploid, systematic mutation set, mutant displays greatly reduced growth in rich medium after exposure to air-drying stress for one da PMID:18224659
- UMP1: null, homozygous diploid, systematic mutation set, mutant displays greatly reduced growth in rich medium after exposure to air-drying stress for one da PMID:18224659
- VAC14: null, homozygous diploid, systematic mutation set, pooled mutants subject to three cycles of growth to post-dia, 2-fold or greater decreased survival after the treatment PMID:20963216
- YCK3: null, homozygous diploid, systematic mutation set, pooled mutants subject to three cycles of growth to post-dia, 2-fold or greater decreased survival after the treatment PMID:20963216
- AIM4 (Aim4p): null, homozygous diploid, systematic mutation set, pooled mutants subject to three cycles of growth to post-dia, 2-fold or greater decreased survival after the treatment PMID:20963216; null, systematic mutation set, less than 10% viability after dehydration stress PMID:22181064
- COQ3: null, homozygous diploid, systematic mutation set, pooled mutants subject to three cycles of growth to post-dia, 2-fold or greater decreased survival after the treatment PMID:20963216
- SOP4: null, homozygous diploid, systematic mutation set, pooled mutants subject to three cycles of growth to post-dia, 2-fold or greater decreased survival after the treatment PMID:20963216
- OMS1: null, homozygous diploid, systematic mutation set, pooled mutants subject to three cycles of growth to post-dia, 2-fold or greater decreased survival after the treatment PMID:20963216
- MRPL7: null, homozygous diploid, systematic mutation set, mutant displays greatly reduced growth in rich medium after exposure to air-drying stress for one da PMID:18224659; null, homozygous diploid, systematic mutation set, pooled mutants subject to three cycles of growth to post-dia, 2-fold or greater decreased survival after the treatment PMID:20963216
- FAT1: null, homozygous diploid, systematic mutation set, pooled mutants subject to three cycles of growth to post-dia, 2-fold or greater decreased survival after the treatment PMID:20963216
- EFM3: null, homozygous diploid, systematic mutation set, pooled mutants subject to three cycles of growth to post-dia, 2-fold or greater decreased survival after the treatment PMID:20963216
- YCL007C: null, homozygous diploid, systematic mutation set, mutant displays greatly reduced growth in rich medium after exposure to air-drying stress for one da PMID:18224659
- PIH1: null, homozygous diploid, systematic mutation set, pooled mutants subject to three cycles of growth to post-dia, 2-fold or greater decreased survival after the treatment PMID:20963216
- RRP8: null, homozygous diploid, systematic mutation set, pooled mutants subject to three cycles of growth to post-dia, 2-fold or greater decreased survival after the treatment PMID:20963216
- RNR4: null, systematic mutation set, less than 10% viability after dehydration stress PMID:22181064
- THO2: null, homozygous diploid, systematic mutation set, mutant displays greatly reduced growth in rich medium after exposure to air-drying stress for one da PMID:18224659
- EAF7: null, homozygous diploid, systematic mutation set, pooled mutants subject to three cycles of growth to post-dia, 2-fold or greater decreased survival after the treatment PMID:20963216
- LAS21: null, homozygous diploid, systematic mutation set, pooled mutants subject to three cycles of growth to post-dia, 2-fold or greater decreased survival after the treatment PMID:20963216
- RRT5: null, systematic mutation set, less than 10% viability after dehydration stress PMID:22181064
- CBP2: null, homozygous diploid, systematic mutation set, pooled mutants subject to three cycles of growth to post-dia, 2-fold or greater decreased survival after the treatment PMID:20963216
- MFM1: null, homozygous diploid, systematic mutation set, pooled mutants subject to three cycles of growth to post-dia, 2-fold or greater decreased survival after the treatment PMID:20963216
- CCE1: null, homozygous diploid, systematic mutation set, pooled mutants subject to three cycles of growth to post-dia, 2-fold or greater decreased survival after the treatment PMID:20963216
- NGG1: null, homozygous diploid, systematic mutation set, mutant displays greatly reduced growth in rich medium after exposure to air-drying stress for one da PMID:18224659
- CTT1: null, classical genetics, cultures grown to saturation and then desiccated, reduction in viability; 5-fold PMID:21840858
- CWH43: null, homozygous diploid, systematic mutation set, pooled mutants subject to three cycles of growth to post-dia, 2-fold or greater decreased survival after the treatment PMID:20963216
- RPL2A: null, homozygous diploid, systematic mutation set, pooled mutants subject to three cycles of growth to post-dia, 2-fold or greater decreased survival after the treatment PMID:20963216
- PRO1 (glutamate 5-kinase): null, homozygous diploid, systematic mutation set, mutant displays greatly reduced growth in rich medium after exposure to air-drying stress for one da PMID:18224659
- GEP3: null, homozygous diploid, systematic mutation set, mutant displays greatly reduced growth in rich medium after exposure to air-drying stress for one da PMID:18224659
- CBP1: null, homozygous diploid, systematic mutation set, pooled mutants subject to three cycles of growth to post-dia, 2-fold or greater decreased survival after the treatment PMID:20963216
- FYV7: null, homozygous diploid, systematic mutation set, mutant displays greatly reduced growth in rich medium after exposure to air-drying stress for one da PMID:18224659; null, homozygous diploid, systematic mutation set, pooled mutants subject to three cycles of growth to post-dia, 2-fold or greater decreased survival after the treatment PMID:20963216
- NVJ1: null, homozygous diploid, systematic mutation set, pooled mutants subject to three cycles of growth to post-dia, 2-fold or greater decreased survival after the treatment PMID:20963216
- RTC6: null, systematic mutation set, less than 10% viability after dehydration stress PMID:22181064
- UBP11: null, systematic mutation set, less than 10% viability after dehydration stress PMID:22181064
- ANP1: null, homozygous diploid, systematic mutation set, mutant displays greatly reduced growth in rich medium after exposure to air-drying stress for one da PMID:18224659
- EUG1: null, homozygous diploid, systematic mutation set, mutant displays greatly reduced growth in rich medium after exposure to air-drying stress for one da PMID:18224659; null, homozygous diploid, systematic mutation set, pooled mutants subject to three cycles of growth to post-dia, 2-fold or greater decreased survival after the treatment PMID:20963216
- FYV1: null, homozygous diploid, systematic mutation set, mutant displays greatly reduced growth in rich medium after exposure to air-drying stress for one da PMID:18224659
- SLX5: null, homozygous diploid, systematic mutation set, mutant displays greatly reduced growth in rich medium after exposure to air-drying stress for one da PMID:18224659
- MRPS28: null, homozygous diploid, systematic mutation set, pooled mutants subject to three cycles of growth to post-dia, 2-fold or greater decreased survival after the treatment PMID:20963216; null, systematic mutation set, less than 10% viability after dehydration stress PMID:22181064
- IMG2: null, homozygous diploid, systematic mutation set, mutant displays greatly reduced growth in rich medium after exposure to air-drying stress for one da PMID:18224659; null, homozygous diploid, systematic mutation set, pooled mutants subject to three cycles of growth to post-dia, 2-fold or greater decreased survival after the treatment PMID:20963216; null, systematic mutation set, less than 10% viability after dehydration stress PMID:22181064
- YBL094C: null, homozygous diploid, systematic mutation set, pooled mutants subject to three cycles of growth to post-dia, 2-fold or greater decreased survival after the treatment PMID:20963216
- UBA4: null, homozygous diploid, systematic mutation set, pooled mutants subject to three cycles of growth to post-dia, 2-fold or greater decreased survival after the treatment PMID:20963216
- AIM26: null, homozygous diploid, systematic mutation set, pooled mutants subject to three cycles of growth to post-dia, 2-fold or greater decreased survival after the treatment PMID:20963216
- KAP123: null, homozygous diploid, systematic mutation set, mutant displays greatly reduced growth in rich medium after exposure to air-drying stress for one da PMID:18224659; null, homozygous diploid, systematic mutation set, pooled mutants subject to three cycles of growth to post-dia, 2-fold or greater decreased survival after the treatment PMID:20963216
- YIM2: null, homozygous diploid, systematic mutation set, mutant displays greatly reduced growth in rich medium after exposure to air-drying stress for one da PMID:18224659; null, homozygous diploid, systematic mutation set, pooled mutants subject to three cycles of growth to post-dia, 2-fold or greater decreased survival after the treatment PMID:20963216
- DPB3: null, homozygous diploid, systematic mutation set, pooled mutants subject to three cycles of growth to post-dia, 2-fold or greater decreased survival after the treatment PMID:20963216
- BUD14: null, homozygous diploid, systematic mutation set, mutant displays greatly reduced growth in rich medium after exposure to air-drying stress for one da PMID:18224659
- ADO1: null, homozygous diploid, systematic mutation set, mutant displays greatly reduced growth in rich medium after exposure to air-drying stress for one da PMID:18224659
- CLB2: null, homozygous diploid, systematic mutation set, pooled mutants subject to three cycles of growth to post-dia, 2-fold or greater decreased survival after the treatment PMID:20963216
- RPL11B: null, homozygous diploid, systematic mutation set, pooled mutants subject to three cycles of growth to post-dia, 2-fold or greater decreased survival after the treatment PMID:20963216
- YGR164W: null, homozygous diploid, systematic mutation set, mutant displays greatly reduced growth in rich medium after exposure to air-drying stress for one da PMID:18224659
- MSD1: null, homozygous diploid, systematic mutation set, mutant displays greatly reduced growth in rich medium after exposure to air-drying stress for one da PMID:18224659; null, systematic mutation set, less than 10% viability after dehydration stress PMID:22181064
- RSC1: null, homozygous diploid, systematic mutation set, mutant displays greatly reduced growth in rich medium after exposure to air-drying stress for one da PMID:18224659; null, homozygous diploid, systematic mutation set, pooled mutants subject to three cycles of growth to post-dia, 2-fold or greater decreased survival after the treatment PMID:20963216
- SHE9: null, homozygous diploid, systematic mutation set, pooled mutants subject to three cycles of growth to post-dia, 2-fold or greater decreased survival after the treatment PMID:20963216
- MIP1: null, homozygous diploid, systematic mutation set, pooled mutants subject to three cycles of growth to post-dia, 2-fold or greater decreased survival after the treatment PMID:20963216
- COX11: null, homozygous diploid, systematic mutation set, pooled mutants subject to three cycles of growth to post-dia, 2-fold or greater decreased survival after the treatment PMID:20963216
- BUD26: null, homozygous diploid, systematic mutation set, mutant displays greatly reduced growth in rich medium after exposure to air-drying stress for one da PMID:18224659
- COX20: null, homozygous diploid, systematic mutation set, pooled mutants subject to three cycles of growth to post-dia, 2-fold or greater decreased survival after the treatment PMID:20963216
- LPD1: null, homozygous diploid, systematic mutation set, pooled mutants subject to three cycles of growth to post-dia, 2-fold or greater decreased survival after the treatment PMID:20963216
- NUP170: null, homozygous diploid, systematic mutation set, pooled mutants subject to three cycles of growth to post-dia, 2-fold or greater decreased survival after the treatment PMID:20963216
- TOM5 (Tom5p): null, homozygous diploid, systematic mutation set, mutant displays greatly reduced growth in rich medium after exposure to air-drying stress for one da PMID:18224659
- RVS161: null, homozygous diploid, systematic mutation set, mutant displays greatly reduced growth in rich medium after exposure to air-drying stress for one da PMID:18224659
- NMA111: null, homozygous diploid, systematic mutation set, pooled mutants subject to three cycles of growth to post-dia, 2-fold or greater decreased survival after the treatment PMID:20963216
- SSK1 (mitogen-activated protein kinase kinase kinase SSK1): null, homozygous diploid, systematic mutation set, pooled mutants subject to three cycles of growth to post-dia, 2-fold or greater decreased survival after the treatment PMID:20963216
- RPS0A: null, homozygous diploid, systematic mutation set, mutant displays greatly reduced growth in rich medium after exposure to air-drying stress for one da PMID:18224659; null, homozygous diploid, systematic mutation set, pooled mutants subject to three cycles of growth to post-dia, 2-fold or greater decreased survival after the treatment PMID:20963216
- VMA11: null, homozygous diploid, systematic mutation set, mutant displays greatly reduced growth in rich medium after exposure to air-drying stress for one da PMID:18224659
- GSH1 (glutamate--cysteine ligase): null, homozygous diploid, systematic mutation set, pooled mutants subject to three cycles of growth to post-dia, 2-fold or greater decreased survival after the treatment PMID:20963216
- HNT1: null, homozygous diploid, systematic mutation set, mutant displays greatly reduced growth in rich medium after exposure to air-drying stress for one da PMID:18224659
- ISN1: null, systematic mutation set, less than 10% viability after dehydration stress PMID:22181064
- HTL1: null, homozygous diploid, systematic mutation set, mutant displays greatly reduced growth in rich medium after exposure to air-drying stress for one da PMID:18224659
- DIF1: null, systematic mutation set, less than 10% viability after dehydration stress PMID:22181064
- CYT2: null, homozygous diploid, systematic mutation set, pooled mutants subject to three cycles of growth to post-dia, 2-fold or greater decreased survival after the treatment PMID:20963216
- SGS1: null, homozygous diploid, systematic mutation set, pooled mutants subject to three cycles of growth to post-dia, 2-fold or greater decreased survival after the treatment PMID:20963216
- VAM6: null, homozygous diploid, systematic mutation set, pooled mutants subject to three cycles of growth to post-dia, 2-fold or greater decreased survival after the treatment PMID:20963216
- ATP22: null, homozygous diploid, systematic mutation set, pooled mutants subject to three cycles of growth to post-dia, 2-fold or greater decreased survival after the treatment PMID:20963216; null, systematic mutation set, less than 10% viability after dehydration stress PMID:22181064
- ISA2: null, systematic mutation set, less than 10% viability after dehydration stress PMID:22181064
- REI1 (Rei1p): null, homozygous diploid, systematic mutation set, mutant displays greatly reduced growth in rich medium after exposure to air-drying stress for one da PMID:18224659; null, systematic mutation set, less than 10% viability after dehydration stress PMID:22181064
- PPA2: null, homozygous diploid, systematic mutation set, mutant displays greatly reduced growth in rich medium after exposure to air-drying stress for one da PMID:18224659
- VPS52: null, homozygous diploid, systematic mutation set, pooled mutants subject to three cycles of growth to post-dia, 2-fold or greater decreased survival after the treatment PMID:20963216
- GTS1: null, classical genetics, mutants grown to post-diauxic phase and then subject to desi, moderately affected with 35-60% survival after desiccation PMID:20963216
- COX8: null, homozygous diploid, systematic mutation set, pooled mutants subject to three cycles of growth to post-dia, 2-fold or greater decreased survival after the treatment PMID:20963216
- HSP30: null, systematic mutation set, less than 10% viability after dehydration stress PMID:22181064
- ATG31: null, homozygous diploid, systematic mutation set, pooled mutants subject to three cycles of growth to post-dia, 2-fold or greater decreased survival after the treatment PMID:20963216
- PCP1: null, homozygous diploid, systematic mutation set, mutant displays greatly reduced growth in rich medium after exposure to air-drying stress for one da PMID:18224659
- PET309: null, homozygous diploid, systematic mutation set, pooled mutants subject to three cycles of growth to post-dia, 2-fold or greater decreased survival after the treatment PMID:20963216
- NOP6: null, homozygous diploid, systematic mutation set, mutant displays greatly reduced growth in rich medium after exposure to air-drying stress for one da PMID:18224659; null, classical genetics PMID:22442684
- YTP1: null, homozygous diploid, systematic mutation set, pooled mutants subject to three cycles of growth to post-dia, 2-fold or greater decreased survival after the treatment PMID:20963216
- YIL014C-A: null, homozygous diploid, systematic mutation set, mutant displays greatly reduced growth in rich medium after exposure to air-drying stress for one da PMID:18224659
- ARP8: null, homozygous diploid, systematic mutation set, pooled mutants subject to three cycles of growth to post-dia, 2-fold or greater decreased survival after the treatment PMID:20963216
- TMA19: null, homozygous diploid, systematic mutation set, pooled mutants subject to three cycles of growth to post-dia, 2-fold or greater decreased survival after the treatment PMID:20963216
- COG6: null, homozygous diploid, systematic mutation set, pooled mutants subject to three cycles of growth to post-dia, 2-fold or greater decreased survival after the treatment PMID:20963216
- SIP4 (Sip4p): null, classical genetics, mutants grown to post-diauxic phase and then subject to desi, moderately affected with 35-60% survival after desiccation PMID:20963216
- YLR456W: null, systematic mutation set, less than 10% viability after dehydration stress PMID:22181064
- RPP1B: null, homozygous diploid, systematic mutation set, pooled mutants subject to three cycles of growth to post-dia, 2-fold or greater decreased survival after the treatment PMID:20963216
- PET117: null, homozygous diploid, systematic mutation set, pooled mutants subject to three cycles of growth to post-dia, 2-fold or greater decreased survival after the treatment PMID:20963216
- TCB1: null, classical genetics, mutants grown to post-diauxic phase and then subject to desi, moderately affected with 35-60% survival after desiccation PMID:20963216; null, homozygous diploid, systematic mutation set, pooled mutants subject to three cycles of growth to post-dia, 2-fold or greater decreased survival after the treatment PMID:20963216

Phenotype: desiccation resistance: decreased
The level of resistance to air-drying or desiccation stress.
Child terms with annotated genes: desiccation resistance: decreased (sirolimus) (1); desiccation resistance: decreased (potassium chloride) (1)
